Kinase: MAPK10 (mitogen-activated protein kinase 10)
Species: Homo sapiens
Database: KEA3, prePPI library
Content: binding partners predicted by PrePPI

Interacting proteins (337):
ABL1, ACVR1, ACVR1B, ACVR1C, ADRB2, AFDN, AGAP1, AKT1, AKT2, AKT3, ANK2, ANKEF1, ANKK1, ANKMY2, ANKRD13B, ANKRD37, ANKRD44, ANKRD50, APC, APP, AR, ARRB1, ARRB2, ASB14, ASB15,
ASB16, ASB5, ASB6, ASZ1, ATF2, ATP1B1, AXIN1, BCAR1, BCL2L11, BMPR1B, BMPR2, BRAF, BRCA1, BRSK2, CAMK1, CAMK1D, CAMK1G, CAMK2A, CAMK2D, CAMK2G, CAMKK1, CAMKK2, CAMKV, CASKIN1, CAV3,
CCND1, CCND3, CCNO, CCT2, CCT6B, CCT7, CDC42BPA, CDK11A, CDK14, CDK15, CDK16, CDK17, CDK18, CDK2, CDK3, CDK4, CDK5, CDK5R1, CDKL1, CDKL3, CDKL4, CDKN1B, CDKN2A, CDKN2C, CEP290,
CILK1, CLK1, CLK3, CREBBP, CRK, CRKL, CRYAB, CSNK1E, CSNK2A1, CSNK2A3, CTNNB1, DAPK1, DAXX, DCLK1, DDX5, DOK5, DUSP1, DUSP10, DUSP16, DUSP22, DUSP3, DUSP4, DUSP6, DUSP8, DUSP9,
DVL2, DVL3, DYRK1A, DYRK2, DYRK3, DZANK1, EGFR, ELK1, EP300, EPHA3, EPHA4, EPHA5, EPHA7, EPHB1, ERBB2, ERBB3, ERBB4, ETV1, EZR, FANK1, FEM1B, FGD4, FGF12, FGF14, FGFR1,
FGFR2, FGFR3, FLNA, FLT1, FOXO1, FRK, FRS2, FYN, GABPB2, GCH1, GRB2, GRK2, GRK3, GRK4, GRK5, GRK7, GSK3A, GSK3B, GTF3C1, HACD3, HAX1, HDAC1, HDAC2, HDAC9, HIPK2,
HIPK3, HNRNPK, HSPA8, IGF1R, ILK, IMPDH2, INSR, INVS, ITK, JAK2, JUN, JUND, KALRN, KIDINS220, KIF26A, LDHA, LIMK1, LNX1, LRRK2, LYN, MADD, MAK, MAP2K1, MAP2K4, MAP2K5,
MAP2K6, MAP2K7, MAP3K1, MAP3K10, MAP3K11, MAP3K12, MAP3K13, MAP3K2, MAP3K20, MAP3K21, MAP3K3, MAP3K4, MAP3K5, MAP3K6, MAP3K7, MAP3K8, MAP3K9, MAP4K1, MAP4K2, MAP4K3, MAP4K5, MAPK1, MAPK10, MAPK11, MAPK12,
MAPK13, MAPK14, MAPK15, MAPK3, MAPK6, MAPK7, MAPK8, MAPK8IP1, MAPK8IP2, MAPK8IP3, MAPK9, MAPKAPK2, MAPKBP1, MARK1, MARK3, MARK4, MAST1, MAST4, MCL1, MEN1, MINK1, MKNK1, MKNK2, MSN, NCOR1,
NEK10, NEK11, NEK3, NIM1K, NLK, NOTCH4, NTRK2, NTRK3, NUAK1, NUDT12, PAK1, PAK3, PAK5, PIK3R3, PKIA, PKMYT1, PKN1, PKN2, PKN3, PLIN2, PPP1R12B, PPP2CA, PRKAA1, PRKACA, PRKACB,
PRKACG, PRKCA, PRKCB, PRKCD, PRKCE, PRKCG, PRKCH, PRKCQ, PRKCZ, PRKD1, PRKD2, PRKD3, PRKG2, PSKH1, PSMD10, PSMD4, PTK2, PTK2B, PTPN11, RAD23B, RB1CC1, RDX, RELA, RET, RHOA,
RIPK1, RIPK2, ROR2, RPS6KA2, RPS6KA6, RPS6KB1, RPS6KB2, SH2D3A, SH2D3C, SH3BP5, SH3RF1, SIRT1, SMAD3, SNCA, SOX2, SPIRE1, SRC, SRPK2, STAT3, STK11, STK17A, STK24, STK25, STK26, STK3,
STK32A, STK32B, STK32C, STK36, STMN2, STRADA, STRADB, SYK, TANC1, TANC2, TAOK2, TAOK3, TEK, TGFBR1, TNFSF11, TNIK, TNIP1, TNKS, TNNI3K, TP53, TP73, TPD52L1, TRAF2, TRAF4, TRAF6,
TRIB1, TRIB3, UNC119, USH1G, VRK1, VRK3, WDR62, WEE1, WEE2, YWHAQ, YWHAZ, ZEB2
